hsa-miR-5095
Homo sapiens, Harmonizome dataset TargetScan Predicted Nonconserved microRNA Targets

Link: http://www.targetscan.org/cgi-bin/targetscan/vert_70/targetscan.cgi?mirg=hsa-miR-5095
Set type: microRNA
Association: target gene-microRNA associations predicted using nonconserved miRNA seed sequences
Measurement: association by computational motif search

Genes (612):
HNMT, DOK3, MND1, RINL, GCLM, ADAT1, TFAP2C, H2AZ2, DTWD1, RWDD2A, SDAD1, MFSD11, C11orf97, RAB28, NR2C1, SULT2A1, HMGN3, GOLGA7, PCDHB12, THUMPD2, IMPA1, MOSPD2, BPNT1, SUN3, FBXL22,
TSN, USP3, VWA8, KREMEN1, TXNDC17, ITIH2, SLC66A1LP, EMC6, ESCO2, AVIL, LNPK, ZNF135, CPT2, TMEM9B, WDR36, GLB1L, DDX52, LMOD3, PRRG4, FOXRED2, KIF11, SFTPB, THAP1, QNG1, MBD4,
RAB42, IL12RB2, ACTG1, ATP5MJ, ABCD3, ARL16, WDR73, FFAR4, TRPM1, KCNJ15, NME6, EXOSC2, ADAMTS2, ZNF749, IL12RB1, ZNF786, SULT4A1, PIGA, PLPP5, EIF3I, GEMIN8, TOMM7, METTL2A, CYB5R5, FUT6,
CLEC6A, RMND1, ABHD11, ITGB3, GINS4, CACYBP, PPA2, ADAM17, EMC2, CWC15, METTL6, DMRT1, PPM1B, FAM153B, S100PBP, MTRNR2L4, HILPDA, REP15, CIAO2A, PBOV1, BHMT2, DZANK1, SETD9, CRIM1, TACR1,
PYCR3, UBL3, ALDH6A1, ANGPT2, P2RY6, MKRN2OS, PBLD, LINC02908, ARL11, G3BP1, CYP2W1, ZNF197, ZNF382, RIPOR2, TUBGCP4, SPRN, PODNL1, DUSP19, LY6S-AS1, PRELID2, ZNF461, MCHR2, CC2D2A, PTPRZ1, LILRB1,
DISC1, FHDC1, TNFRSF10A, FGFR2, ZNF347, CTU1, CREBZF, DHTKD1, SLC2A11, ZWILCH, SMIM14, STAG3L3, C15orf40, PTPRO, METTL2B, DMBX1, ZBTB8B, ODAPH, ZCCHC10, PLEKHA5, COL6A5, PLA2G2D, OPTN, COX18, UBXN7,
ANKRD22, SEPTIN14, EXO5, SPTLC1, UBXN2A, STRIP1, PIN4, ARIH2OS, TLCD4, C9orf85, TNFRSF10D, MRPL57, OCIAD1, ABHD18, EXOC3L2, BRCA2, ANKRD45, ZNF394, ISG20L2, L2HGDH, CD37, TBC1D32, TMPRSS11B, LOC391322, RNF111,
PLAA, MIGA1, ZNF563, FLT1, TRIM72, CTSS, PNPLA3, B3GNT6, GATAD1, MARVELD3, MTRF1, ZNF785, NABP2, FUT2, SNX22, EZR, RSPO3, SSTR2, SACK1E, ERVV-1, CACNB2, ERAP2, CDAN1, SLC50A1, NDUFAF7,
SLC16A1, TMEM71, MAP3K9, NAA40, SREK1IP1, ZBED8L, SLC28A2, AIRE, TRIM40, TNFSF14, SACK1A, TMEM25, HSH2D, GRIPAP1, ARHGEF39, TMEM87A, PNMA8A, CSF2RA, GP2, PINLYP, ZNF430, ELOC, TFPI, C12orf43, HM13,
CFAP300, SLC31A1, ABHD15, FADS6, CALHM1, CNNM2, TRIM14, FAAP24, C1QTNF2, DNAJC22, CHST5, APOBEC3H, ALG9, RAX2, AP5B1, FBXO48, AARD, FAHD1, CUBN, ZNF841, LINC01205, IFIT3, NFX1, DDOST, PTK6,
ROCK2, FKBP5, ITIH5, CHRNB1, FKBP14, HFE, WDR17, TONSL, CTSB, ZNF526, MINDY2, SUGP2, PM20D2, ZIM3, C9orf78, LAMC2, DNAAF6, GMEB1, QRFPR, CDA, KRABD2, CFAP74, MPEG1, DMAC2L, CELF3,
CSAD, FGL2, CIAO1, ZNF669, C8orf44, PRKN, CMBL, GPKOW, TMEM156, MOGAT3, RPS23, SNAPC1, ZNF865, TATDN2, CATSPER2, TM4SF1, CRK, ZNF665, CD68, KIAA1614, WSB2, FOXR2, FIGNL1, IAPP, GOLGA6L1,
INIP, RCBTB2, SLC67A2, GRB2, GGT6, SLC22A9, SPATS2, ENTPD4, TMIGD2, RNF149, TMEM179B, ICAM4, MYOZ3, SLC35E3, SMYD4, DDX51, CXCR2, CD84, ZNF549, ZNF620, HSCB, SHISA9, BCL2, NRG4, FHAD1,
PHAX, TMC5, C21orf58, ZNF816-ZNF321P, ZNF114, GPX8, ZKSCAN1, CDCP1, C12orf76, RAB2B, ARMC10, MRPL30, ORC6, TBXA2R, ZNF770, TMEM50B, SPPL3, COG7, JHY, SCN11A, USP14, STAR, CRTAM, IL18, CAV3,
RSL1D1, SLC71A1, BTN3A2, SHROOM1, RIOK2, LLGL2, LIAS, MIMS1, NPHP3, WWP2, KAT2B, DAP3, NSRP1, ZNFX1, PLEKHG6, NSUN2, APOBEC3C, KIAA1191, GOLGA6L6, WDFY3, GCAT, FGD4, PRKAR1A, GGCX, DHODH,
CGGBP1, CDKN2B, QPCTL, CNKSR2, ZBED1, YEATS2, TGFA, ITGAL, SLC35E2A, KIF14, SIGLEC11, PNPLA1, DCLRE1C, NCAPD2, MED6, SLC44A4, NMNAT1, PIPOX, PRDM14, APOBEC3A, FBXL13, CCDC170, SIDT1, INTS7, DCAF11,
TTF2, FAM161B, VSTM4, PRR11, PRRT1, LEF1, NKPD1, CAMK1D, TOP3A, PABPC5, F2RL3, SLC60A2, ZFP42, APOF, TCEANC2, RBL1, TAF1L, TECPR1, SPIRE2, OGDH, PTAR1, E2F5, TSR1, SWAP70, QPRT,
SIGLEC10, YRDC, DNAAF10, CYP1A2, PDAP1, C1QA, RPL7L1, CRYBG1, PALM3, CCL5, SEPSECS, MYO1F, FUT3, RASSF6, ANKRD16, PEX11B, TMEM213, ZNF556, MRPL52, POLR1E, CCDC142, MARCHF7, YY2, LRRC2, ZNF160,
EIF3J, CEP19, TRIM65, TIMM50, EXPH5, IDO1, KRI1, MSH3, FBXO6, PTPN2, CYP3A4, PLA2G12A, MTERF1, GAS6, SEMA3E, SYTL2, ZNF425, KCNH6, HAUS3, TMEM41A, CXorf38, GREB1, STAG3L2, ZNF514, BRAP,
MTRNR2L5, VRTN, MST1, RASA4, NKD1, PCLAF, GDPD1, GCNT2, DUSP22, PDCD4, RASSF8, ZNF483, ATP10B, RAD1, SH2D3A, VWDE, POFUT1, UPK1B, CORO2A, EZH1, YPEL1, ZNF320, NOM1, ATP5PB, OGFOD1,
GGA1, FAM161A, ZNF791, ACOT12, GJD4, ZFR2, RFC2, FAM229B, TMC7, ASB11, LEP, CTC1, CDK6, SLC30A4, FCF1, REEP1, PCDHB13, HLA-E, CDC20B, LAX1, PRPF4, CD82, ZNF491, APAF1, SWSAP1,
IL17RD, TIGD6, NOS1AP, PAFAH1B2, DIS3L, GOLGA2, ANKLE1, BORCS7, HSD17B1, CCR6, CD5L, ZNF517, NYAP2, FKBP3, RBM27, DGKB, ZNF568, RSU1, CYP20A1, NCAPH, MAPDA, TSTD3P, RNF222, SLC14A2, SRGAP2,
AHI1, OTUD6A, TIPE3, A2ML1, UBE2G2, CHID1, NSUN4, COG3, TSNAX, KCTD20, TASL, IFT22, LIN52, LONP2, PTGR2, TMEM267, GINS1, FAM184B, LRRC8B, HMOX2, SMLR1, PNPT1, BTBD9, CEACAM5, MRM2,
KANK4, UTRN, AP5S1, MRRF, SLC36A1, ATP11B, DUSP4, MZT1, GALR1, TTC39B, CD300LD-AS1, PCDH11Y, SRSF10, ZNF557, IL10, LAIR1, F2RL1, RBM3, IL10RB, MYOM3, TMBIM4, SNAP29, PLPBP, COPA, DEGS1,
UTP15, MOG, SH3BP5, IDNK, SEC61G, EML2-AS1, DBT, ASL, VPS4B, NLRP8, PPARD, FAM162A
